Organism: Homo sapiens
Source: DisGeNET, all sources
Class: Neoplastic Process

Score below 0.1, mostly text-mined (7):
MYB, RPE65, UVRAG, TP63, PDPN, CKAP4, PANX3

Disease: Sweat gland carcinoma
UMLS: C1412016
